# fibrosarcoma

Organism: Homo sapiens
Source: Harmonizome dataset DISEASES Text-mining Gene-Disease Association Evidence Scores
Set type: disease
Association: gene-disease associations from automated text-mining of biomedical literature
Measurement: association by text-mining

Genes (412):
COL1A1, CD34, PDGFB, MAF, NTRK3, CREB3L2, FOXO4, IL2, GABARAP, TNF, FN1, MMP2, ETV6, THY1, HLA-B, MMP14, MMP9, PDGFRB, MAFB, RTN4R, TP53, CREB3L1, PDX1, CD4, TIMP2,
TGDS, CALD1, TCF15, FUS, JUN, EWSR1, MYOG, CD68, TGFB1, PDGFRA, KATNIP, NKX6-1, LYZ, ANPEP, RTN4RL2, FNBP1L, ACAP2, STARD9, MB, TIMP1, HRAS, MIB1, PLAU, MDM2, UBR1,
RUSC2, NDRG1, MYOD1, GPI, SOD2, HPD, DDO, ZHX2, PLG, CTTNBP2NL, MMP11, CAT, FGF2, ARFIP1, HMG20B, SHC2, FOS, CD44, SRC, LRRC2, COPB2, ANXA13, F8, DHDH, KIR2DL4,
DLX2, MAPK8, PRF1, NEUROG3, RIC1, GOLGA6A, GOLGA6B, FGF1, CTSB, AKT1, RNASEL, VEGFA, SMARCB1, MMP7, MUC4, F3, BECN1, TNFSF10, FGF11, TNC, HRG, RNF17, HMGA2, TLE1, MMP1,
ANP32E, SAFB2, ACKR5, IL1A, APOD, ZNF35, NAA11, PDZD4, CSF2, KRAS, MCRIP2, TGFB1I1, FLI1, KDR, TSPO, CHMP2A, SYNCRIP, FAU, KIF17, AMFR, FLT1, ENO2, THBS1, BAX, JUP,
CASP3, NES, ALPG, ALPP, JAM3, GLB1, SPAG7, NPRL3, TNFRSF1A, ALB, NPM3, ODC1, IL4, HBA1, ALPL, ANG, KAT5, GFAP, DOK4, UCK2, F2, TLE2, HSPA1B, NEUROD1, IFNA2,
HBA2, TOP1, LPAR5, HSPA4, PAX7, NAB2, MMP3, TSPAN16, INS, GPX4, SSX1, EGFR, PKNOX1, CD276, SERPINE1, SPARC, MEOX1, ALK, AIMP1, HSP90B1, TEK, CTAG1A, TES, SOBP, SS18,
GPX1, ACP3, ICAM1, PYDC1, PLA2G4A, IL7, CTAG1B, DHFR, MLANA, GPX5, LPAR3, PCNA, OLFM1, JPH4, YES1, IL1B, GNA12, PRKCA, TRIM46, ARHGEF11, BTF3, NRAS, TYR, PIDD1, DDIT3,
CXCL10, POU6F2, PLAGL1, LMAN1, TPM3, YBX1, FHIT, LIPC, PGK1, WFDC1, MYL6, ANO2, FBLN1, TYRO3, HIF1A, SLC14A1, CPA6, NT5E, MTOR, GSTA3, WT1, LIMD1, GSTA2, BAG5, GSTA4,
HPSE, IFNA1, ERN1, B3GAT1, PCSK1, GSTA1, RANGRF, BCKDHA, PTK7, SMUG1, MAP3K14, LAMB2, SDC1, CASP9, CSF1R, HK1, TEAD1, TNFRSF18, BACH1, KLK8, CARD10, DNM3, RPS3, NMUR2, FHL2,
POR, JAK1, LTBR, SEBOX, MAFF, ZNF185, PDCL2, HSPA1A, HAVCR1, SERPINH1, FGF13, ABL1, MAFG, TNIK, BAG2, PAWR, GLUL, ROBO1, HPRT1, CRADD, EEF1A1P6, TIPARP, TFE3, YEATS4, CDH11,
IGF2, RTKN, CD163, LTF, STK24, LGALS3, CLTB, NRP1, CD86, PXT1, COPS2, RECK, ATF4, KCNIP4, CT45A1, MYH1, TGOLN2, HDAC9, FGF14, ZNF224, BEST3, TFPI2, LCK, CCN2, USP6,
FES, EML1, CASP8, UBE2I, EDNRA, PMF1, SDC2, PDSS1, FURIN, CTSS, GNAI2, CDH1, NQO1, ESR1, ACTB, AR, TSKU, KRT8, ITGA9, FOXL1, CNTNAP1, SHKBP1, PRRC2A, LDB3, COL8A1,
NR3C1, MET, OXCT1, CXCL9, MMP17, FUT4, THRA, IGKV1D-42, RBM3, CHN2, IL4I1, H2AX, PNN, CYP27B1, CNTN3, NFKBIA, STAT1, CTSL, MKI67, ACTG1, CTHRC1, SERPINE2, HERC2, CDH2, KCNG1,
LAMP1, KIT, POU3F2, FGF19, ATF1, IQGAP1, UBE2H, GAB2, CLTC, CTTN, LOXL1, LATS1, IRS1, S100A9, PTHLH, LGALS4, PI3, NTF3, FGF7, PAX3, FOXO1, GRB2, PTPRC, IGF1R, LOX,
CLEC2A, S100A6, YWHAH, TNFAIP6, TPM4, CHRNB2, SCYL1, FIP1L1, ARG2, ZFYVE9, OGA, SKP1, DES, ASPSCR1, TGFBR3, FOXN1, PLA2R1, NR4A3, OMD, ACRV1, ADAR, IGFBP7, PTK2B, DCD, FGF9,
JAZF1, GRIA2, SUZ12, S100B, STAT6, NGFR, NDUFAB1, KCNJ10, ZKSCAN7, FCER1A, TGFBR2, KRT10
